Organism: Homo sapiens
Source: miEAA, miRTarBase mature

microRNAs (34):
hsa-miR-124-3p, hsa-miR-130a-3p, hsa-miR-130b-3p, hsa-miR-184, hsa-miR-1915-5p, hsa-miR-2110, hsa-miR-219a-2-3p, hsa-miR-219b-3p, hsa-miR-301a-3p, hsa-miR-301b-3p, hsa-miR-3150a-3p, hsa-miR-3191-3p, hsa-miR-3666, hsa-miR-4271, hsa-miR-4295, hsa-miR-450a-2-3p, hsa-miR-451b, hsa-miR-454-3p, hsa-miR-455-3p, hsa-miR-4671-3p, hsa-miR-4725-3p, hsa-miR-502-5p, hsa-miR-6499-3p, hsa-miR-6513-3p, hsa-miR-6516-5p,
hsa-miR-6716-5p, hsa-miR-6763-5p, hsa-miR-6780b-5p, hsa-miR-6810-5p, hsa-miR-6841-3p, hsa-miR-6857-5p, hsa-miR-7-5p, hsa-miR-877-5p, hsa-miR-92b-5p

microRNA set: TPP1
